Organism: Homo sapiens
Source: Harmonizome dataset CTD Gene-Chemical Interactions
Set type: chemical
Association: gene-chemical associations by manual literature curation
Measurement: association by literature curation

Genes (9):
CASP8, CASP3, MCL1, CCND1, XIAP, AIFM1, DIABLO, BID, CASP2

Gene list: Boc-D-FMK
Link: http://ctdbase.org/detail.go?type=chem&acc=C476029
